Compound: Dabigatran etexilate
Species: Homo sapiens
Database: DSigDB
Evidence: PubChem bioassay activity

Targets (1):
- PPARG (peroxisome proliferator activated receptor gamma): Potency 29.847 uM
